# GOCC_OLIGOSACCHARYLTRANSFERASE_COMPLEX_B

Organism: Mus musculus
Source: MSigDB 2026.2.Mm, GO cellular component

oligosaccharyltransferase complex B

Members (8):
- Dad1 (defender against cell death 1)
- Ddost (dolichyl-di-phosphooligosaccharide-protein glycotransferase)
- Magt1 (magnesium transporter 1)
- Ost4 (oligosaccharyltransferase complex subunit 4 (non-catalytic))
- Rpn1 (ribophorin I)
- Rpn2 (ribophorin II)
- Stt3b (STT3, subunit of the oligosaccharyltransferase complex, homolog B (S. cerevisiae))
- Tmem258 (transmembrane protein 258)

Exact source: GO:0160227
